GO term: extrinsic component of intraperoxisomal membrane
Species: Caenorhabditis elegans
Database: Gene Ontology annotations
Description: The component of the intraperoxisomal membrane consisting of gene products and protein complexes that are loosely bound to one of its surfaces, but not integrated into the hydrophobic region.
Identifier: GO:0005780
Synonyms: extrinsic to intraperoxisomal membrane
Parent terms: is a extrinsic component of organelle membrane; part of peroxisomal membrane
Aspect: cellular component
Evidence codes: IEA electronic annotation

Genes annotated directly (1):
- spg-20 (Inheritance of peroxisomes protein 1): located in, IEA
